GTEx eQTL 2025
Organism: Homo sapiens
Source: Harmonizome
Significance values for all gene-SNP pairs testing likelihood that SNP affects gene expression

chr19_7625798_C_T_b38: PET100
  SNP on Chromosome 19 (Genotype Tissue Expression, rs794081)
chrX_3697767_C_T_b38: PRKX
  SNP on Chromosome X (Genotype Tissue Expression, rs11152544)
chr1_16018363_C_T_b38: HSPB7
  SNP on Chromosome 1 (Genotype Tissue Expression, rs945419)
chr12_27573267_C_T_b38: PPFIBP1
  SNP on Chromosome 12 (Genotype Tissue Expression, rs9300175)
chr20_5096768_C_G_b38: TMEM230
  SNP on Chromosome 20 (Genotype Tissue Expression, rs6076775)
chr7_7244915_G_A_b38: C1GALT1
  SNP on Chromosome 7 (Genotype Tissue Expression, rs10251492)
chr7_88283906_C_T_b38: STEAP4
  SNP on Chromosome 7 (Genotype Tissue Expression, rs34741656)
chr19_55423817_C_T_b38: SHISA7
  SNP on Chromosome 19 (Genotype Tissue Expression, rs1457109)
chr11_69099103_T_C_b38: TPCN2
  SNP on Chromosome 11 (Genotype Tissue Expression, rs11228494)
chr8_26466251_C_G_b38: PNMA2
  SNP on Chromosome 8 (Genotype Tissue Expression, rs2241910)
chr16_1832319_C_T_b38: FAHD1
  SNP on Chromosome 16 (Genotype Tissue Expression, rs532260568)
chr11_658050_G_A_b38: TMEM80
  SNP on Chromosome 11 (Genotype Tissue Expression, rs7396568)
chr19_9420865_C_T_b38: ZNF266
  SNP on Chromosome 19 (Genotype Tissue Expression, rs58900528)
chr4_37901461_A_G_b38: TBC1D1
  SNP on Chromosome 4 (Genotype Tissue Expression, rs28399276)
chr9_99964071_TACA_T_b38: STX17
  SNP on Chromosome 9 (Genotype Tissue Expression, rs59790700)
chr4_25398017_C_G_b38: ANAPC4
  SNP on Chromosome 4 (Genotype Tissue Expression, rs28660194)
chr7_12312811_T_C_b38: VWDE
  SNP on Chromosome 7 (Genotype Tissue Expression, rs4721084)
chr2_183120698_A_C_b38: NUP35
  SNP on Chromosome 2 (Genotype Tissue Expression, rs10174477)
chr15_84647549_T_C_b38: GPNMB
  SNP on Chromosome 15 (Genotype Tissue Expression, rs12916712)
chr12_6136532_A_G_b38: CD9
  SNP on Chromosome 12 (Genotype Tissue Expression, rs7971489)
chr19_8436208_C_T_b38: MARCHF2
  SNP on Chromosome 19 (Genotype Tissue Expression, rs35562870)
chr5_148089408_G_C_b38: SPINK5
  SNP on Chromosome 5 (Genotype Tissue Expression, rs4529181)
chr16_84184959_T_C_b38: TAF1C
  SNP on Chromosome 16 (Genotype Tissue Expression, rs2230126)
chr2_219335737_T_G_b38: RESP18
  SNP on Chromosome 2 (Genotype Tissue Expression, rs6436142)
chr5_113529528_C_G_b38: YTHDC2
  SNP on Chromosome 5 (Genotype Tissue Expression, rs10036300)
chr2_175938701_T_G_b38: LNPK
  SNP on Chromosome 2 (Genotype Tissue Expression, rs62186998)
chr8_144397708_C_T_b38: CPSF1
  SNP on Chromosome 8 (Genotype Tissue Expression, rs2977835)
chr2_219170396_C_A_b38: CNPPD1
  SNP on Chromosome 2 (Genotype Tissue Expression, rs13029742)
chr7_38492535_G_C_b38: AMPH
  SNP on Chromosome 7 (Genotype Tissue Expression, rs3778879)
chr7_65017679_G_A_b38: ERV3-1
  SNP on Chromosome 7 (Genotype Tissue Expression, rs35586133)
